# Childhood Chronic Myelogenous Leukemia, Bcr-Abl1 Positive

Organism: Homo sapiens
Source: Harmonizome dataset DisGeNET Gene-Disease Associations
Set type: disease
Association: gene-disease associations curated from genetic association studies
Measurement: genetic association by data aggregation from genome-wide association and other genetic association studies

Genes (11):
- CXCR4 (C-X-C motif chemokine receptor 4)
- EPHB2 (EPH receptor B2)
- BCR (BCR activator of RhoGEF and GTPase)
- HMGB1 (high mobility group box 1)
- MAPK1 (mitogen-activated protein kinase 1)
- CNTNAP1 (contactin associated protein 1)
- ABL1 (ABL proto-oncogene 1, non-receptor tyrosine kinase)
- PCBP2 (poly(rC) binding protein 2)
- HMBS (hydroxymethylbilane synthase)
- CDK4 (cyclin dependent kinase 4)
- MAPK8 (mitogen-activated protein kinase 8)

Link: https://www.disgenet.org/browser/0/1/0/C1327920
